Organism: Mus musculus
Source: Alliance of Genome Resources disease annotations
Evidence codes: IEA electronic annotation; TAS traceable author statement

Associated genes (1):
- Prkcg (protein kinase C, gamma): implicated, TAS (Prkcg<em1Jpka>) PMID:33478986 | implicated via orthology, IEA based on PRKCG (Hsa)

Disease: spinocerebellar ataxia 14
An autosomal dominant cerebellar ataxia that is characterized by progressive ataxia, dysarthria and dysphagia, has material basis in mutation in the PRKCG gene.
Identifier: DOID:0050964
Synonyms: PRKCG-related condition; PRKCG-RELATED DISORDERS; SCA14; spinocerebellar ataxia type 14
Parent terms: is a autosomal dominant cerebellar ataxia
